PKN3 (protein kinase N3)
Homo sapiens, KEA3, ARCHS4.coexp library

Content: genes co-expressed with the kinase across public RNA-seq samples

Co-expressed genes (300):
ABL1, ACIN1, ACTN4, ADAM15, AHCY, AK2, AKT1S1, ALYREF, ANAPC2, ANKRD52, ANP32A, AP3D1, ARFGAP1, ARHGAP11A, ATAD3A, ATXN2L, B4GALT2, BAG6, BLTP2, BOP1, BSG, CAD, CAPN15, CARM1, CBX2,
CCAR2, CCNA2, CCNF, CCT3, CCT7, CDC25A, CDC42EP1, CDC45, CDCA5, CDK16, CDT1, CENPB, CHAF1A, CHD4, CHERP, CHTF18, CIZ1, CLPTM1L, CLUH, CPSF1, CPSF7, DAZAP1, DCAF15, DDB1, DDX11,
DDX54, DHFR, DHX37, DUS1L, DVL1, DYNC2I2, E2F1, EEF1G, EEF2, EIF3B, EIF3C, EIF4G1, EIF4H, EIF5A, ENTR1, EPHB4, ERF, ESPL1, EXO1, FANCI, FBL, FBRSL1, FBXL19, FKBP4, FOXM1,
FSCN1, FUS, GANAB, GATAD2A, GCN1, GTF2H4, GTF3C1, H2AX, HASPIN, HCFC1, HDGF, HIRA, HMGA1, HNRNPAB, HNRNPL, HNRNPU, HNRNPUL1, HSF1, HUWE1, ILF3, IMPDH2, INCENP, INO80E, INPPL1, INTS1,
IPO4, IPO7, IQGAP3, IRAK1, IRF2BP1, ITPR3, JAG2, KDM5C, KHSRP, KIF2C, KIFC1, KLF16, KLHL17, KMT2B, KMT5A, KPNB1, LARP1, LMNB1, LMNB2, LONP1, LRFN4, LRP5, LRRC59, LZTS2, MAZ,
MBD3, MCM3, MCM4, MCM5, MCM7, MDC1, MEN1, MOGS, MRPL12, MTA1, MTA2, MYBBP1A, MYBL2, MYO1C, NACC1, NCAPD2, NCAPD3, NCAPG2, NCLN, NDOR1, NELFB, NEURL4, NOC2L, NONO, NOP14,
NOP9, NPM3, NSD2, NSUN2, NT5DC2, NUP188, NUP205, NUP210, PA2G4, PARP1, PCNX3, PDCD11, PELP1, PES1, PFAS, PGAM5, PHB2, PHF19, PIEZO1, PKD1P1, PKM, PKMYT1, PKN1, PLCB3, PLK1,
POLD1, POLD2, POLE, POLRMT, POM121, PPP1R14B, PPP5C, PPP6R1, PRC1, PRKCSH, PRKDC, PRMT1, PRPF8, PRR12, PRRC2A, PRRC2B, PSMD3, PTPA, PYCR1, QSOX2, RABL6, RAC3, RACGAP1, RAD23B, RAD54L,
RANGAP1, RAVER1, RCC1, RCC2, RECQL4, REPIN1, RNF40, RPL12, RPL23AP42, RPL29, RPL4, RPL7A, RPL8, RPS17, RPS2, RPS2P5, RRP1B, SAE1, SAPCD2, SCAF1, SCRIB, SERBP1, SETD1A, SF3A1, SF3A2,
SF3B2, SF3B3, SH3GL1, SHMT2, SLC1A5, SLC25A10, SLC2A4RG, SLC4A2, SLC7A1, SMC1A, SMG5, SMPD4, SNAPC4, SND1, SNRNP70, SNRPA, SPAG5, SRRT, SRSF1, SSRP1, STIP1, STRN4, SUPT6H, SYDE1, SYMPK,
SZRD1, TACC3, TAF15, TAOK2, TCF19, TCF3, TCOF1, TEAD4, TELO2, TFDP1, THOP1, TICRR, TIMELESS, TKT, TMEM201, TMEM259, TOMM40, TONSL, TPX2, TRAF7, TRAP1, TRIM28, TRIP13, TRIP6, TROAP,
TRRAP, TSSK5P, TTLL12, TUFM, TYMS, U2AF2, UBA1, UBE2M, UBE2S, UBQLN4, UBTF, UPF1, USP5, VARS1, WDR5, XAB2, YBX1, ZBTB12, ZC3H7B, ZDHHC8, ZMYND19, ZNF282, ZNF512B, ZNF598, ZNF768
